Gene list: sparse eyebrow
Species: Homo sapiens
Database: Harmonizome dataset HPO Gene-Disease Associations
Description: Decreased density/number and/or decreased diameter of eyebrow hairs. (Human Phenotype Ontology, HP_0000535)
Link: http://compbio.charite.de/hpoweb/showterm?id=HP:0000535
Set type: phenotype
Association: gene-phenotype associations by mapping disease genes to disease phenotypes
Measurement: association by data aggregation

Genes (41):
- BANF1 (barrier to autointegration nuclear assembly factor 1)
- CDH3 (cadherin 3)
- CHST3 (carbohydrate sulfotransferase 3)
- DOLK (dolichol kinase)
- DSG4 (desmoglein 4)
- DSP (desmoplakin)
- EBP (EBP cholestenol delta-isomerase)
- EDA (ectodysplasin A)
- EDAR (ectodysplasin A receptor)
- FIG4 (FIG4 phosphoinositide 5-phosphatase)
- GJB2 (gap junction protein beta 2)
- GJB6 (gap junction protein beta 6)
- GNPTAB (N-acetylglucosamine-1-phosphate transferase subunits alpha and beta)
- HR (HR lysine demethylase and nuclear receptor corepressor)
- IRX5 (iroquois homeobox 5)
- KDM6A (lysine demethylase 6A)
- KMT2D (lysine methyltransferase 2D)
- KRT17 (keratin 17)
- LIG4 (DNA ligase 4)
- LIPH (lipase H)
- LPAR6 (lysophosphatidic acid receptor 6)
- MBTPS2 (membrane bound transcription factor peptidase, site 2)
- MEGF8 (multiple EGF like domains 8)
- NAA10 (N-alpha-acetyltransferase 10, NatA catalytic subunit)
- NECTIN1 (nectin cell adhesion molecule 1)
- NECTIN4 (nectin cell adhesion molecule 4)
- NSUN2 (NOP2/Sun RNA methyltransferase 2)
- PQBP1 (polyglutamine binding protein 1)
- RIN2 (Ras and Rab interactor 2)
- RMRP (RNA component of mitochondrial RNA processing endoribonuclease)
- RNU4ATAC (RNA, U4atac small nuclear)
- SAT1 (spermidine/spermine N1-acetyltransferase 1)
- SOS1 (SOS Ras/Rac guanine nucleotide exchange factor 1)
- SPINK5 (serine peptidase inhibitor Kazal type 5)
- ST14 (ST14 transmembrane serine protease matriptase)
- TBX3 (T-box transcription factor 3)
- TMCO1 (transmembrane and coiled-coil domains 1)
- TP63 (tumor protein p63)
- TRPS1 (transcriptional repressor GATA binding 1)
- TWIST2 (twist family bHLH transcription factor 2)
- WNT10A (Wnt family member 10A)
